# specificity

Organism: Homo sapiens
Source: Harmonizome dataset GeneRIF Biological Term Annotations
Set type: biological term
Association: gene-biological term associations from literature-supported statements describing functions of genes
Measurement: association by literature curation

Genes (992):
ERO1A, PPP1R9A, SLC6A3, HSD11B1, MCM2, PAX8, BUB1, RHBDL2, CEPT1, LBP, NPPB, LPL, RALGDS, WNK1, HLA-DRB1, DRD4, EYA3, CHGA, F2, PON1, NLGN1, G3BP1, CTDNEP1, FGFBP1, ALB,
SSTR2, CBR3, SMTN, GALK2, CCL2, F2R, UBE2I, NIT2, SFN, WAS, OTUB1, APOA1, NCSTN, MSRB1, CD3G, YWHAG, PTPN22, LPIN1, TP73, IL22RA1, NAT2, LCN2, S100P, KAT2A, WT1,
HLA-C, BMPR2, F2RL1, CPB2, CNR1, SOAT2, COMT, ALOX5, STUB1, CD1A, ARG2, YY1, TOR1A, VEGFA, LCP2, TNNI3, RGS2, PDE3B, THBD, CAMK2G, SLC27A2, FGF8, TARDBP, PICALM, PTP4A3,
C8A, MUSK, KRT6A, SLC8A3, CD1D, NTF3, IL19, KAT7, FANCD2, LIPG, GNAI1, PAX2, ESR2, PAFAH2, CD38, YWHAE, SERPINC1, NTHL1, PSMD4, CYP17A1, APOL1, FCGR1A, SIGIRR, MGMT, PXDN,
TNFRSF10C, MAPK3, CDC25C, HDC, GNRHR, TNFSF11, MNT, SLAMF1, SLC15A2, BMPR1A, FOXO3, FGFR2, KRT20, PLAT, CDH2, PIP5K1B, HSPH1, MTOR, IL37, MBD4, NXNL1, CDC42, FKBP6, ABCB4, FSHR,
CES2, TNFSF15, HOXA10, DRD3, KLRC1, EGFR, NAPSA, PTPRS, DSCAML1, IGFBP1, MAP2K7, NCOR1, CDC73, ARID4A, KPNA4, F11, PTH, FAP, GABRA1, PTPRD, PTHLH, SLC34A2, DGKE, OGG1, PAPPA,
BAK1, FUS, BRCC3, TNFSF10, LY96, SMYD2, NOX4, APCS, TNFRSF6B, SMUG1, SPRY2, SLC28A3, EXOG, FN1, IKBKE, IL1B, TOP1, PRKD2, SLC35A1, NEK6, UBE2L3, USP37, PCNA, CTSG, NCR3LG1,
UGT2B4, LCK, CTSL, ANXA8, LMAN1, AHR, CKMT1A, ERBB4, AMY1A, HLA-B, ATM, CYP24A1, C9orf72, AWAT2, PITRM1, FGFR1, PCA3, PPP1R9B, ABO, FOXA1, MIR103A1, TIMP1, TEC, PIAS4, CDH5,
RIOK1, NUDT5, SLC8A2, AOC1, APOBEC3A, SMNDC1, SELL, NT5M, ANKH, CTSK, PSAT1, JAK2, KCNH2, VEGFC, DSG1, NDC80, CHEK1, STS, VPS39, CALR, LGALS4, MIEF2, CFH, FPGT, TNFRSF11B,
ABCB1, TXNDC5, PTPRM, ABCA1, CACNA1H, CARS1, RGS10, CYP2E1, SLC6A4, MS4A1, APOBEC3G, CYP2C9, CNOT6L, LEP, PLOD2, DEFA1, BCAT2, PPL, STAT3, RAP1A, FEN1, SKAP2, UBAP1, IFNAR2, CSNK2A1,
UTS2B, ADAMTS13, KDR, IL18, CLU, ADORA3, DPP4, LAG3, YARS2, ENG, BLM, DUSP4, PPP1CB, MET, CTSB, IGF2BP3, ERCC5, LHX3, PTPN11, ALOX15B, ADAMTS4, PPP1R8, CCL20, MALT1, RGS5,
SMAD4, HSD11B2, RNF111, SLC39A14, MIR21, ENPP7, TNFRSF10B, PDIA3, ITGB2, DUSP15, NCR3, KIR2DL3, F8, ADAMTS2, SLC23A1, USP7, PRKD3, ADAMTS5, AMACR, CASP14, ERG, CMA1, MC4R, FGG, GDF15,
GRB2, HBG1, AOX1, NKX2-1, B3GAT1, AHRR, INSIG2, ALDH3B1, DSCAM, ARSB, KLRD1, HPR, GABRG2, PCSK9, IL22, STK38L, TFPI, H3-3B, ACP1, PLA2G4A, B4GALNT3, SLC20A2, CRHR1, UGT1A4, AKR1D1,
ABCG2, SEMA3F, KMT5B, TRD, ACSBG2, A4GALT, ST8SIA1, RANGAP1, SRC, DHX36, TXNDC12, PIAS1, PTPRE, ST6GALNAC3, IL24, MGAM, ABCC1, RAP2A, LAMA1, ENPP4, THRB, SMARCA4, ABL1, GALE, PDCD1,
UGT1A3, SLC30A8, THBS1, UGT2B10, PTGS1, EXOC6, DUSP1, VRK1, AR, MIR146A, NEWENTRY, RELA, IGF2, BRAF, CGB3, GABRB3, CYP2J2, ARHGEF1, MMEL1, AICDA, ITPA, DUSP6, RAMP1, GAL3ST2, TRIB1,
EPM2A, CYP3A4, SET, CDH1, TRB, CTNND1, BAX, FTL, MAOA, SIGLEC7, UBD, CAV3, RASSF5, AGAP1, KDM1A, DSP, FNTB, SUMO1, MMP1, SEL1L, DROSHA, NKX2-2, BRCA2, GSK3B, CLDN3,
ACVRL1, DCX, XPA, CHST2, PCSK5, ZNF516, METAP1, CALM1, POLM, AKR1B10, BNIP1, HSD3B1, SLC13A3, MELK, IKBKB, WFDC2, CASP2, LPAR2, CHCHD4, PAX5, TBX2, NRXN1, BRCA1, RNASEK, PLAUR,
HLA-A, FGF2, IFIT1, PRMT5, USP22, FOLH1, SLC15A1, PTPRC, CTSC, F9, MYO5A, TLR2, H3-3A, KNG1, GRHPR, C1QTNF12, ISG15, ERAP2, MMP7, MCHR1, IRF4, JUN, MIR657, NIN, PRTN3,
SP1, CD79B, CD34, TNFRSF13C, UBA6, CCR4, NHERF2, KLB, DLD, BIRC5, NFATC1, LRAT, GZMA, TTR, GHR, APEX2, MUC16, THOP1, ZRANB1, PSMD14, CA9, APH1A, MSLN, SLC18A2, INPP5D,
FOLH1B, NUF2, DIABLO, COL4A1, CMPK1, TNF, MMP12, TECPR1, SNAPIN, FCN1, GMNN, PLG, AQP4, AFP, NXNL2, TGM2, TDP1, PNLIPRP2, EIF2AK2, HMGA2, CTSZ, TAP2, CASP1, EZH2, SLC8A1,
PROCR, CXCR4, SKP1, KMT2A, JUND, NEIL1, TXNRD1, PDHX, ADRB2, FGF21, POMC, SIRT1, PPARA, NFATC2, GSK3A, KAT8, CFTR, AKAP13, APP, FZD1, TNK2, DPP8, RASGEF1A, MTMR2, TNFRSF1B,
EPO, RB1, BCO1, TAFAZZIN, SULT1A1, NCOA1, FGFR4, IL17RD, RPA1, UBE2D2, PRKDC, LOC642355, RAC1, CTSS, ANO1, MRC1, MST1R, UBA1, NLN, MDM2, NAGK, MIEF1, PRSS3, NR5A1, GNAQ,
PTGS2, C1R, CD79A, CCND1, MPG, ADRM1, TNIP1, CCR3, BUB1B, PIK3C2B, KIF2C, CES1, DLAT, ARAP3, PDIA6, HIF1A, IDH1, POLN, LGALS8, PTPRF, AGR3, PREX2, PICK1, CERK, RASAL1,
SFTPD, MED1, ST6GALNAC6, FGA, PRNP, MGST2, TNPO3, PLA2G10, UGT1A9, PLEC, TERT, GAD2, PTPN13, MTMR3, SMAP2, ETS1, ABCC3, PRORSD1P, F7, TRAF2, PIN1, BACE1, ALPP, HYAL4, KLF6,
KMT5A, CDK2, UNC119, TDRD3, KSR2, HLA-E, ADIPOQ, TNFRSF10D, RHOA, ESR1, IKBKG, HSF1, GNE, SUOX, TAP1, TP53, POU2F1, LRP5, CKM, PHOX2A, HAVCR1, VAV2, AGO4, SOCS3, POLH,
BCL2L11, SENP6, STAMBP, MAF, ALKBH5, SCGB1A1, NTRK1, CD209, FABP3, DRD2, SERPINE1, COL4A5, AGO1, LARS1, LNPEP, TJP1, C8B, SELP, SSTR5, IMP3, IGF2R, RAB8A, MFN2, TAS1R1, GTF2I,
WIF1, OBP2A, MMP26, RASGEF1B, KLF15, WDR33, RB1CC1, ENPP1, VWF, FCER1A, CTDSP1, KDM4D, SOAT1, ALK, UGGT1, PIP, APTX, KRT6B, CCL5, TIAM1, GNA11, CD47, KLHL12, HTRA1, CHI3L1,
LRRC3B, VDR, ITGAM, LGALS1, SPRY4, KRAS, CPA6, EYA2, EME2, SNX33, SOD2, MED14, ASCL1, YBX1, CXCL8, MUC1, P4HA2, GBA1, TPH1, GBF1, SOX2, CYLD, DHX9, CNKSR1, TRA,
AGK, KLK1, E2F3, MIR223, FGFR3, CALCRL, CSTF2, CDKN1B, KLK5, INHA, FOLR1, CRP, GCSAM, TRIM5, SP3, AGO2, MXD1, MT1G, SULT1A3, IFIT5, APBA3, TBXT, UBE3A, DAXX, DNM1L,
GATA3, NOD2, TXNRD2, RANBP2, PTMA, CHEK2, PPIP5K2, CREBBP, CLDN4, TGFB1, ITGA2B, GRB10, LGALS13, LEPQTL1, POLB, ZAP70, TFE3, HLA-DRB3, SIRPA, AGR2, IL1A, MAT2B, SOD1, CXCL12, ITGA7,
NRP2, UGT2B7, ALDH7A1, TNFRSF9, HCN4, BTRC, C1S, IL1RN, HSD17B10, FKBP5, PRMT7, PIM1, AOC3, PTPRA, TNNT2, BNIP3, CUL2, SEPTIN9, TP63, KIF11, RAD54L, AASDHPPT, NASP, ADM, MPO,
ACER2, PHYH, TAS1R3, SPINK2, TSHR, AGO3, ATR, DGCR8, RNF31, IFNA1, CYP2D6, LACRT, FIS1, LDLR, CD36, BCL11B, CCNC, INPPL1, PRCP, SLC6A14, SCLY, GNRH1, HSD17B8, SERPINB13, CSK,
AWAT1, CALB1, HTR2A, TNS1, ABCC2, PRMT1, PSEN1, B3GAT3, HBA1, NEIL2, VAV1, AGT, ATP7A, USF1, WRN, RAB1A, NR3C2, ARHGEF11, CDC25A, ERBIN, NGFR, BACE2, ENO1, MUC5AC, BIRC2,
TBK1, PADI3, ALPL, BMP3, FST, RASSF2, GCGR, APEX1, NFE2L2, DMBT1, SOX9, PA2G4, EPM2AIP1, ATG4B, RIGI, JUP, NAT1, GIP, GDF5, XPC, SLCO1B3, SLC28A2, QPCT, MAPK14, NFKBIZ,
CSF2, NR3C1, GLUD2, F5, TLR4, S100A8, ARHGEF12, PPARGC1A, HPSE, UPK2, EIF4EBP1, IL1R1, YWHAZ, TGM3, H1-4, CSF3R, H2AX, PPP1R2, MDM4, DCK, CD163, ACADSB, SENP8, B4GALNT4, PPP1CA,
MAPK1, EP300, C5AR1, PTPN14, UBE2S, AKT1, FYN, ADAM33, PF4, PTPN1, DUSP22, DYRK3, SLC22A2, CHMP2B, MAPKAP1, SNX9, UCHL1, EPAS1, MUC6, KIR3DS1, CDKN2A, ARHGEF5, MYC, PCSK7, ROR1,
IFNA8, FREM1, PRKCD, SLC28A1, IKZF1, SLC2A7, F13A1, KRT5, ATF2, FSTL3, PROC, MDC1, ERAP1, UPP2, CYP46A1, KCNA5, LGALS3, RTN4, IFNAR1, HLA-DPB1, NFKB1, MGC16025, EGF, CD68, XIAP,
ICAM1, SERPINB1, PRKD1, CLNS1A, MSH6, IL20, TIAL1, FGF19, FURIN, F10, ZFP36L2, PRODH, NCK1, ACE, CHST6, RAD50, COL1A2, CYP2C8, CBR1, AK4, PGR, DPEP3, RGS4, SFPQ, IL6,
ST14, LVRN, XRCC5, PPP5C, HCN2, PLA2G2A, KMT5C, KIT, S100B, SLC20A1, TYR, IRF6, MKI67, ENPEP, PARN, MIR155, GZMH, POLI, CUL3, MIR1287, OPRD1, MME, PI4KA, ADRB1, GGT2P,
INS, TNFSF13B, SERPINA1, SLC5A4, SMN1, PDHB, OAT, KRT7, INPP4B, BCO2, STAT6, HSPE1, MFF, MUC3A, TBP, UCP3, PRSS8
